Organism: Homo sapiens
Source: Harmonizome dataset GO Biological Process Annotations 2025
Set type: biological process
Association: gene-biological process associations from curated gene annotations
Measurement: association by literature curation

Genes (13):
- FBLN1 (fibulin 1)
- GATA3 (GATA binding protein 3)
- CRK (CRK proto-oncogene, adaptor protein)
- ELANE (elastase, neutrophil expressed)
- SPOCK3 (SPARC (osteonectin), cwcv and kazal like domains proteoglycan 3)
- WAS (WASP actin nucleation promoting factor)
- TACSTD2 (tumor associated calcium signal transducer 2)
- PTPN2 (protein tyrosine phosphatase non-receptor type 2)
- PDZD2 (PDZ domain containing 2)
- DUSP3 (dual specificity phosphatase 3)
- CCDC125 (coiled-coil domain containing 125)
- SPINT2 (serine peptidase inhibitor, Kunitz type 2)
- FRMD5 (FERM domain containing 5)

Set: negative regulation of locomotion
Any process that stops, prevents, or reduces the frequency, rate or extent of locomotion of a cell or organism. (Gene Ontology, GO_0040013)
Link: http://amigo.geneontology.org/amigo/term/GO:0040013
